Organism: Drosophila melanogaster
Source: Alliance of Genome Resources curated wild-type expression

Genes expressed here (5):
- hry (hairy): (adult stage, in situ reporter) PMID:33116314; (adult stage, in situ reporter) PMID:23733344
- Nhe1 (Na[+]/H[+] hydrogen exchanger 1): (adult stage, immunohistochemistry) PMID:18628302
- how (held out wings): (adult stage, in situ reporter) PMID:21176204; (adult stage, in situ reporter) PMID:21440535
- PGRP-LB (Peptidoglycan recognition protein LB): (adult stage, in situ reporter) PMID:29398649
- vn (vein): (adult stage, in situ reporter) PMID:23110761

Further genes annotated to more specific terms (29):
- Mhc (Myosin heavy chain)
- kirre (kin of irre)
- wg (wingless)
- La (La autoantigen-like)
- dsx (doublesex)
- CG13917 (uncharacterized protein)
- Mef2 (Myocyte enhancer factor 2)
- cher (cheerio)
- eve (even skipped)
- if (inflated)
- fz2 (frizzled 2)
- Ilp3 (Insulin-like peptide 3)
- htl (heartless)
- rk (rickets)
- mys (myospheroid)
- Hipk (Homeodomain interacting protein kinase)
- TkR86C (Tachykinin-like receptor at 86C)
- Ilk (Integrin linked kinase)
- Zasp52 (Z band alternatively spliced PDZ-motif protein 52)
- LamC (Lamin C)
- Hsp60C (Heat shock protein 60C)
- sls (sallimus)
- chif (chiffon)
- Zasp66 (Z band alternatively spliced PDZ-motif protein 66)
- sbb (scribbler)
- bt (bent)
- tup (tailup)
- tey (teyrha-meyrha)
- sns (sticks and stones)

Structure: adult visceral muscle cell
Muscle cell of a visceral muscle of the adult.
Identifier: FBbt:00003525
Parent terms: is a visceral muscle cell; is a adult muscle cell
Child terms with annotated genes: adult longitudinal muscle cell (1); adult circular muscle cell (12); adult esophageal muscle cell (1); adult midgut muscle cell (6); adult heart muscle cell (2); gonadal sheath muscle cell (18); peritoneal sheath muscle cell (7); adult hindgut muscle cell (1)
